PMC12464728-HSR2-8-e71283-s008.pdf-367-ZNF707_ZNF707
Homo sapiens, Harmonizome dataset Rummagene Transcription Factor Associations 2026

Study: PMC12464728
Set type: transcription factor
Association: gene-transcription factor associations from automated text-mining of biomedical literature
Measurement: association by text-mining

Genes (46):
- AKAP8 (A-kinase anchoring protein 8)
- ANKZF1 (ankyrin repeat and zinc finger peptidyl tRNA hydrolase 1)
- CASZ1 (castor zinc finger 1)
- CHCHD3 (coiled-coil-helix-coiled-coil-helix domain containing 3)
- DMRT1 (doublesex and mab-3 related transcription factor 1)
- DRAP1 (DR1 associated protein 1)
- EBF3 (EBF transcription factor 3)
- FOXH1 (forkhead box H1)
- FOXK1 (forkhead box K1)
- FOXO3 (forkhead box O3)
- GZF1 (GDNF inducible zinc finger protein 1)
- HBP1 (HMG-box transcription factor 1)
- HEY2 (hes related family bHLH transcription factor with YRPW motif 2)
- HOXB1 (homeobox B1)
- JRKL (JRK like)
- MAFA (MAF bZIP transcription factor A)
- NAIF1 (nuclear apoptosis inducing factor 1)
- NPAS4 (neuronal PAS domain protein 4)
- ONECUT2 (one cut homeobox 2)
- PBX1 (PBX homeobox 1)
- SCRT1 (scratch family transcriptional repressor 1)
- SMAD5 (SMAD family member 5)
- SOX13 (SRY-box transcription factor 13)
- TFAP4 (transcription factor AP-4)
- THAP3 (THAP domain containing 3)
- TP63 (tumor protein p63)
- YY1 (YY1 transcription factor)
- ZBED4 (zinc finger BED-type containing 4)
- ZBTB35 (zinc finger and BTB domain containing 35)
- ZFHX2 (zinc finger homeobox 2)
- ZFP62 (ZFP62 zinc finger protein)
- ZFP91 (ZFP91 zinc finger protein, atypical E3 ubiquitin ligase)
- ZFX (zinc finger protein X-linked)
- ZNF212 (zinc finger protein 212)
- ZNF226 (zinc finger protein 226)
- ZNF24 (zinc finger protein 24)
- ZNF454 (zinc finger protein 454)
- ZNF493 (zinc finger protein 493)
- ZNF555 (zinc finger protein 555)
- ZNF594 (zinc finger protein 594)
- ZNF608 (zinc finger protein 608)
- ZNF628 (zinc finger protein 628)
- ZNF691 (zinc finger protein 691)
- ZNF732 (zinc finger protein 732)
- ZNF875 (zinc finger protein 875)
- ZSCAN20 (zinc finger and SCAN domain containing 20)
